Organism: Homo sapiens
Source: Enrichr library Virus-Host PPI P-HIPSTer 2020
Set type: human proteins that interact, or are predicted to interact, with a virus or viral protein
Resource: http://phipster.org/

Genes (14):
AP2A1, CTNNB1, GRB2, NPM1, SFN, SRC, STAT1, STAT3, YWHAB, YWHAE, YWHAG, YWHAH, YWHAQ, YWHAZ

Gene list: Human bocavirus 4 NI capsid protein VP1 (gene: VP1)
